Organism: Homo sapiens
Source: Harmonizome dataset DisGeNET Gene-Disease Associations
Set type: disease
Association: gene-disease associations curated from genetic association studies
Measurement: genetic association by data aggregation from genome-wide association and other genetic association studies

Genes (272):
ABCA1, ABCG1, ACAD10, ACE, ACTB, ACTN3, ADIPOQ, ADM, AGL, AHR, AKR1A1, AKT1, AKT2, ALB, ALDOA, AMD1, AMPD1, AMPD2, AMPD3, ANG, ANGPTL4, ANPEP, APOA1, APOA4, APOB,
APOE, APOM, APRT, ARIH2, ARMC9, ARMS2, ARSA, ARSB, ASPM, ATP2A1, ATP6AP2, BDNF, BMP1, BRAF, BRAP, BRCA1, BTD, C1QTNF5, C3, CALCR, CALM3, CALR, CCDC40, CCL11, CCL2,
CCL27, CCR1, CCR2, CCR3, CD38, CD59, CDKN2A, CETP, CFB, CFH, CFHR2, CFHR4, CFI, CIAO3, CNTF, COL18A1, COL1A2, COL6A2, COL8A1, COX8A, CP, CPT2, CRP, CSF3, CUL4B,
CX3CR1, CXCL1, CXCL10, CXCL12, CXCL13, CXCL5, CXCL6, CXCL8, CXCL9, CXCR4, DBNL, DDIT4, DES, DHFR, DKK1, EFEMP1, ELF3, ELN, ELOVL4, ENO2, ENO3, EPO, ERCC6, EVPL, F10,
F2, FCGR3A, FCGR3B, FECH, FHL1, FKBPL, FLT1, FN1, FPR1, FUT1, FZD4, G6PC1, G6PC3, GAA, GALC, GAS6, GBE1, GCG, GCK, GGT1, GGTLC3, GLA, GPT, GSTP1, GSTZ1,
GYG1, GYPE, GYS1, GYS2, HGF, HIF1A, HMCN1, HNF1A, HPGDS, HTRA1, IDS, IDUA, IGF1, IGF2R, IGFALS, IGFBP3, IKZF2, IL10, IL17A, IL1B, IL6, IMPA1, ITGAM, ITGB3BP, JAK2,
KCNJ12, KCNJ3, KCNJ6, KDR, KERA, LAMP2, LAMP3, LATS1, LIPC, LPA, LPL, LRP5, LSAMP, MADD, MAN2B1, MAP2, MAPK3, MB, MFAP1, MFGE8, MGAM, MLXIPL, MMACHC, MME, MMP9,
MSTN, MT-CO1, MT-ND5, MXD1, MYCN, NAT2, NELFE, NFE2L2, NGF, NLRP3, NPPB, NQO1, NR1H3, OLIG1, PARP1, PFKM, PGAM2, PGF, PGM1, PHKA1, PHKA2, PHKB, PHKG1, PHKG2, PIK3R4,
PLEKHA1, PLXNA2, PNPLA2, PON1, PPARA, PPARG, PPARGC1A, PPL, PRKAG2, PRPH2, PTH, PTK2B, PYGL, PYGM, RAD51B, RBCK1, RIPK1, RNF31, RPE, RYR1, SEMA3E, SEMA6A, SERPINA1, SERPINF1, SERPING1,
SFN, SI, SIRT1, SKIC2, SLC16A8, SLC17A3, SLC17A5, SLC2A4, SLC34A1, SLC37A4, SLC6A8, SLCO1B1, SLURP1, SOD1, SOD2, STBD1, STC1, TAC1, TBK1, TET2, TFEB, TFR2, TIMP3, TLR3, TNF,
TNNT2, TNXB, TRAF6, TRAPPC4, TTR, UGT1A1, UGT1A10, UGT1A3, UGT1A4, UGT1A5, UGT1A6, UGT1A7, UGT1A8, UGT1A9, VEGFA, VIM, VLDLR, VMA21, VWF, XIAP, ZBTB33, ZFP36

Gene set: Glycogen Storage Disease
A glycogen metabolism disorder that has_material_basis_in enzymes deficiencies necessary in the processing of glycogen synthesis or breakdown within muscles, liver, and other cell types. (Human Disease Ontology, DOID_2747)
Link: https://www.disgenet.org/browser/0/1/0/C0543514
